Gene list: TG(20:0/22:1(13Z)/20:2n6)
Species: Homo sapiens
Database: Harmonizome dataset HMDB Metabolites of Enzymes
Link: http://www.hmdb.ca/metabolites/HMDB45828
Set type: metabolite
Association: protein-metabolite associations by manual literature curation
Measurement: association by literature curation

Genes (34):
- PNLIP (pancreatic lipase)
- MOGAT1 (monoacylglycerol O-acyltransferase 1)
- APOE (apolipoprotein E)
- PNLIPRP1 (pancreatic lipase related protein 1)
- PNLIPRP2 (pancreatic lipase related protein 2 (gene/pseudogene))
- MOGAT2 (monoacylglycerol O-acyltransferase 2)
- APOC3 (apolipoprotein C3)
- PNPLA4 (patatin like domain 4, phospholipase and triacylglycerol lipase)
- CD36 (CD36 molecule (CD36 blood group))
- LPL (lipoprotein lipase)
- CPT1B (carnitine palmitoyltransferase 1B)
- CES1 (carboxylesterase 1)
- LIPC (lipase C, hepatic type)
- SLC27A1 (solute carrier family 27 member 1)
- CETP (cholesteryl ester transfer protein)
- CPT2 (carnitine palmitoyltransferase 2)
- MOGAT3 (monoacylglycerol O-acyltransferase 3)
- DGAT1 (diacylglycerol O-acyltransferase 1)
- P4HB (prolyl 4-hydroxylase subunit beta)
- CPT1A (carnitine palmitoyltransferase 1A)
- LIPG (lipase G, endothelial type)
- PLB1 (phospholipase B1)
- APOA5 (apolipoprotein A5)
- LIPE (lipase E, hormone sensitive type)
- APOA4 (apolipoprotein A4)
- PNPLA3 (patatin like domain 3, 1-acylglycerol-3-phosphate O-acyltransferase)
- APOB (apolipoprotein B)
- CEL (carboxyl ester lipase)
- LIPF (lipase F, gastric type)
- APOA1 (apolipoprotein A1)
- MTTP (microsomal triglyceride transfer protein)
- DGAT2 (diacylglycerol O-acyltransferase 2)
- MGLL (monoglyceride lipase)
- LIPA (lipase A, lysosomal acid type)
